Organism: Saccharomyces cerevisiae S288C
Source: Saccharomyces Genome Database phenotype annotations

Genes whose perturbation gives this phenotype (1):
- LCB4 (sphinganine kinase LCB4): null, classical genetics PMID:9677363

Phenotype: chemical compound accumulation: absent (sphingosine 1-phosphate)
Parent terms: is a chemical compound accumulation: absent
